# LINC00690

Organism: Homo sapiens
Source: miEAA, NPInter mature

microRNAs (4):
hsa-miR-181b-3p, hsa-miR-4262, hsa-miR-489-3p, hsa-miR-9-5p
